# Microinvasive tumor

Organism: Homo sapiens
Source: DisGeNET, all sources
Class: Neoplastic Process

Score below 0.1, mostly text-mined (13):
- CDKN2A (cyclin dependent kinase inhibitor 2A)
- CAV1 (caveolin 1)
- CDKN1A (cyclin dependent kinase inhibitor 1A)
- EGFR (epidermal growth factor receptor)
- ETS1 (ETS proto-oncogene 1, transcription factor)
- FHIT (fragile histidine triad diadenosine triphosphatase)
- MAL (mal, T cell differentiation protein (MAL blood group))
- MMP2 (matrix metallopeptidase 2)
- MMP13 (matrix metallopeptidase 13)
- SOX11 (SRY-box transcription factor 11)
- CD274 (CD274 molecule)
- SLC12A9 (solute carrier family 12 member 9)
- PDXP (pyridoxal phosphatase)

UMLS: C0205622
